microRNA set: regulation of triglyceride metabolic process
Species: Homo sapiens
Database: miEAA, miRPathDB GO Biological process mature

microRNAs (5):
- hsa-miR-148b-3p
- hsa-miR-152-3p
- hsa-miR-199a-5p
- hsa-miR-223-3p
- hsa-miR-320e
